# ATPase inhibitor activity (GO:0042030)

Organism: Mus musculus
Source: miEAA, GO Annotations indirect mature

microRNAs (28):
- mmu-miR-339-5p
- mmu-miR-223-3p
- mmu-miR-692
- mmu-miR-876-5p
- mmu-miR-669c-3p
- mmu-miR-709
- mmu-miR-3102-5p
- mmu-miR-26a-5p
- mmu-miR-544-5p
- mmu-miR-340-5p
- mmu-miR-706
- mmu-miR-7073-3p
- mmu-miR-467f
- mmu-miR-3074-2-3p
- mmu-miR-1199-5p
- mmu-miR-466f-3p
- mmu-miR-129-5p
- mmu-miR-34b-5p
- mmu-miR-466q
- mmu-miR-10a-5p
- mmu-miR-30e-5p
- mmu-miR-546
- mmu-miR-10b-5p
- mmu-miR-324-3p
- mmu-let-7b-5p
- mmu-miR-9-5p
- mmu-miR-6365
- mmu-miR-298-5p
